RBM10 (Homo sapiens): relations recorded in MSigDB transcription factor motif sets

RBM10 has its expression controlled by EBF2; MEIS1; SP1; YY1; ZBTB14.